babesiosis
Rattus norvegicus, Alliance of Genome Resources disease annotations

A parasitic protozoa infectious disease that has symptom mild fevers and has symptom anemia described as malaria-like symptoms caused by a protozoan of genus Babesia, which reproduce in red blood cells and cause hemolytic anemia. They are transmitted by Ixodid ticks or by blood transfusion. Babesiosis is a zoonotic disease.

Identifier: DOID:9643
Synonyms: Babesia Parasite Infection; babesia parasite infections; Babesiases; Babesiasis; Babesioses; Human Babesioses
Parent terms: is a Tick-Borne Diseases; is a Protozoan Infections, Animal
Evidence codes: IEA electronic annotation

Associated genes (1):
- Pecam1 (platelet and endothelial cell adhesion molecule 1): marker via orthology, IEA based on PECAM1 (Hsa)
